basophils
Homo sapiens, Harmonizome dataset GAD Gene-Disease Associations

Set type: disease
Association: gene-disease associations curated from genetic association studies
Measurement: genetic association by data aggregation from genome-wide association and other genetic association studies

Genes (25):
- ALAD (aminolevulinate dehydratase)
- BTBD9 (BTB domain containing 9)
- CAPSL (calcyphosine like)
- CDH13 (cadherin 13)
- CDKN1A (cyclin dependent kinase inhibitor 1A)
- CDKN2A (cyclin dependent kinase inhibitor 2A)
- DOT1L (DOT1 like histone lysine methyltransferase)
- FGD3 (FYVE, RhoGEF and PH domain containing 3)
- FRMD6 (FERM domain containing 6)
- KATNB1 (katanin regulatory subunit B1)
- KLK11 (kallikrein related peptidase 11)
- MAN1A1 (mannosidase alpha class 1A member 1)
- MIPOL1 (mirror-image polydactyly 1)
- MSANTD2 (Myb/SANT DNA binding domain containing 2)
- N4BP2 (NEDD4 binding protein 2)
- PDE11A (phosphodiesterase 11A)
- PDSS2 (decaprenyl diphosphate synthase subunit 2)
- PPP2R2C (protein phosphatase 2 regulatory subunit Bgamma)
- PTGER3 (prostaglandin E receptor 3)
- PYCR2 (pyrroline-5-carboxylate reductase 2)
- RARB (retinoic acid receptor beta)
- SBF2 (SET binding factor 2)
- SLC6A6 (solute carrier family 6 member 6)
- STAT4 (signal transducer and activator of transcription 4)
- TAS1R1 (taste 1 receptor member 1)
